Disease: autosomal recessive thrombophilia due to protein S deficiency
Species: Rattus norvegicus
Database: Rat Genome Database disease ontology annotations
Description: A protein S deficiency characterized by thrombosis and secondary hemorrhage usually beginning in early infancy that has material basis in homozygous or compound heterozygous mutation in the PROS1 gene on chromosome 3q11.1.
Identifier: DOID:0111905
Synonyms: autosomal recessive thrombophilia due to congenital protein S deficiency; Hereditary Thrombophilia, due to Protein S Deficiency, Autosomal Recessive; severe hereditary thrombophilia due to congenital protein S deficiency; THPH6
Parent terms: is a autosomal recessive disease; is a protein S deficiency
Evidence codes: ISO sequence orthology

Genes annotated directly (1):
- Pros1 (protein S): ISO from CTD; ISO from OMIM; ISO from ClinVar PMID:10063989
